Organism: Mus musculus (genes given as human orthologs)
Source: Harmonizome dataset Allen Brain Atlas Adult Mouse Brain Tissue Gene Expression Profiles
Set type: tissue
Association: gene-tissue associations by differential expression of gene across tissues
Measurement: gene expression by in situ hybridization

High expression (151):
SQSTM1, SIGLEC1, TMEM169, MISO1, LRRC52, OGDH, TIMM17A, VAMP8, MECR, CC2D1B, KCNJ13, SUSD1, NRL, IGSF23, MRPL34, ST13, JAK3, ZKSCAN2, VDAC1, RXFP4, BPIFC, FANCM, TCAF2, ACO2, EIF2A,
PTPRC, UPP1, FOXR1, MTUS2, GLS2, PKN3, KLB, NCR1, AP1M1, DNAJC18, NAPB, PREP, ATG3, OGDHL, CCDC174, ABCA13, MPC2, CHRAC1, PDLIM4, ZNF597, MVB12B, NAT2, CST3, FAM161A, LRPPRC,
ASB12, ACOT4, FKBP2, BRS3, EIF1AY, DUSP28, MMP2, SCX, NUPR2, PRR32, LMNTD2, CORO6, ACAA2, ACAD9, NDUFA10, STRA6, USP8, CFAP96, AQP1, UBE2R2, OSGIN2, SAA2-SAA4, KRT73, EXOC3L1, CEP70,
BABAM1, TMEM232, PRMT9, TMEM237, IPO8, FRMPD1, SLC60A2, OTOP2, NDUFS1, MGMT, UBQLN1, ZBTB49, KBTBD3, CHCHD7, CPEB3, TRPV4, RASIP1, KCNJ11, ATG2A, LAMA1, SLC25A39, SLAIN1, ZNF398, PROX2, FOLR1,
AARD, IDH3B, TKTL1, SMYD4, MVB12A, FNDC5, LAPTM4A, PLEKHN1, LGALS3BP, PSMD1, MREG, APOO, OSM, CLUH, MRPS6, TC2N, STEAP1, PITRM1, CNOT2, STARD9, LSP1, INMT, PPIB, ING1, TBC1D9,
PAX8, PPHLN1, DLST, PREB, WDTC1, OSBPL7, ZNF326, PYROXD1, ASB14, CSGALNACT2, TAX1BP1, ATP5PO, TTC33, UBFD1, KCNJ10, PTGER1, ESRRG, UQCR10, CLDN2, NEK9, CABLES2, LAMB1, ITPKB, MKKS, PRKAA1,
COQ3

Low expression (168):
COL18A1, PUM1, VAX1, SPINK1, DAPK2, SRPK3, PPEF2, BAIAP2L2, SLC35F4, FBXW4, SELENOK, EPHA7, GNAT2, NIPAL2, DGKG, OPLAH, DAB1, PRKG2, EXOC6, CRLS1, SETBP1, CALML5, OPN1LW, SH3YL1, NUPR1,
CD300C, CAV3, CCSAP, IKZF4, CYP7B1, LRRC3B, CFI, DHFR, CERCAM, PCSK1, ADAMTS15, CRY2, SOX6, EFNA2, TRPM1, CST6, CD68, MAB21L3, CCDC17, MICAL1, PLOD2, MYOCD, VPS51, CST11, SLC25A43,
FANCB, WIF1, SLC33A2, GNAO1, CHAC2, GABRA4, RAMP1, SYT6, ARID1B, RASL11A, PTGER2, RNASE10, SH3GL3, MIS12, POU5F1, LRRC19, CDPF1, TGFBR1, BACE2, VANGL1, ENOX1, EXTL3, TMEM179B, DNASE1, TPM3,
CDH4, CDK20, SRPX2, DUSP23, ANKRD44, HSD17B6, STEEP1, TSPAN10, TEKT3, UQCRQ, TAF12, SYTL4, CCDC125, TBX6, GNG4, RORB, PRSS12, MTMR9, CBFA2T3, TMEM40, SNAI3, HERC1, RNASE13, PELI1, CBX2,
SSU72, CDC25C, ACO1, C21orf91, SLC6A6, DCAF12, ZIC4, SLC36A2, NXPH2, CNKSR2, KLK12, ATP11B, MPO, PIK3C2G, TXNDC11, SLTM, KLK9, AMN, PDIA2, CIAO2A, GDA, SAMD3, FGD6, CGA, CPB2,
VSIR, IL13RA1, PCDH18, RBM11, MGAT4A, DPY19L2, TECTA, OSGEP, LIX1, HIPK4, GPR82, ARG2, SGCZ, CPA3, WNT2, SEMA4D, C14orf180, CYB561D1, MATN4, DYNC1LI1, PGAP1, GATA5, PRSS45P, TSGA13, PCDHA2,
CSF3R, EXOSC7, TMC2, PNMA2, CRIP1, MPZL1, BCL11B, MAGEB16, MRGPRE, PRDM1, PIERCE2, RYBP, CCDC175, PDILT, OR11H6, NBR1, LLGL2, NPY2R

Gene set: r6 part of the vestibular column
